# perinuclear region of cytoplasm (GO:0048471)

Organism: Homo sapiens
Source: miEAA, GO Annotations mature

microRNAs (4):
hsa-miR-18a-5p, hsa-miR-223-3p, hsa-miR-19b-3p, hsa-miR-214-3p
